Organism: Homo sapiens
Source: Rat Genome Database disease ontology annotations
Evidence codes: EXP inferred from experiment; IAGP association of genotype and phenotype

Genes annotated directly (1):
- SLC1A3 (solute carrier family 1 member 3): EXP from CTD; IAGP from ClinVar; IAGP from OMIM; 2 more

Disease: episodic ataxia type 6
An episodic ataxia that is characterized by nystagmus and dysarthria, and has material basis in autosomal dominant inheritance of mutation in the SLC1A3 gene.
Identifier: DOID:0050994
Synonyms: EA6; SLC1A3-RELATED CONDITION
Parent terms: is a cerebellar ataxia; is a episodic ataxia
